Organism: Mus musculus
Source: CellMarker 2.0
Tissue: Testis
Condition: normal

Marker genes (29):
- Bcl6b (B cell CLL/lymphoma 6, member B): experiment (PMID 35334216)
- Bnc2 (basonuclin zinc finger protein 2): experiment (PMID 35334216)
- Cd24a (CD24a antigen): experiment (PMID 35334216)
- Cd9 (CD9 antigen): experiment (PMID 35334216)
- Cdh1 (cadherin 1): experiment (PMID 35334216)
- Ddit4 (DNA-damage-inducible transcript 4): experiment (PMID 35334216)
- Eomes (eomesodermin): experiment (PMID 35334216)
- Etv5 (ets variant 5): experiment (PMID 35334216)
- Gfra1 (glial cell line derived neurotrophic factor family receptor alpha 1): experiment (PMID 35334216)
- Glis3 (GLIS family zinc finger 3): experiment (PMID 35334216)
- Id4 (inhibitor of DNA binding 4): experiment (PMID 35334216)
- Itga6 (integrin alpha 6): experiment (PMID 35334216)
- Lhx1 (LIM homeobox protein 1): experiment (PMID 35334216)
- Nanos2 (nanos C2HC-type zinc finger 2): experiment (PMID 35334216)
- Nanos3 (nanos C2HC-type zinc finger 3): experiment (PMID 35334216)
- Nefm (neurofilament, medium polypeptide): experiment (PMID 35334216)
- Neurog3 (neurogenin 3): experiment (PMID 35334216)
- Piwil4 (piwi-like RNA-mediated gene silencing 4): experiment (PMID 35334216)
- Ret (ret proto-oncogene): experiment (PMID 35334216)
- Sall1 (spalt like transcription factor 1): experiment (PMID 35334216)
- Sall4 (spalt like transcription factor 4): experiment (PMID 35334216)
- Smad6 (SMAD family member 6): experiment (PMID 35334216)
- Stat3 (signal transducer and activator of transcription 3): experiment (PMID 35334216)
- T (brachyury, T-box transcription factor T): experiment (PMID 35334216)
- Tcl1 (T cell lymphoma breakpoint 1): experiment (PMID 35334216)
- Tec (tec protein tyrosine kinase): experiment (PMID 35334216)
- Tspan8 (tetraspanin 8): experiment (PMID 35334216)
- Utf1 (undifferentiated embryonic cell transcription factor 1): experiment (PMID 35334216)
- Zbtb16 (zinc finger and BTB domain containing 16): experiment (PMID 35334216)

Cell type: β-2M - SPα-6 + THY1 + spermatogonial stem cell, Testis
Papers: Transcriptional profiling of β-2M - SPα-6 + THY1 + spermatogonial stem cells in human spermatogenesis. Stem cell reports 2022 (PMID 35334216)
